GO0070061 fructose binding
Homo sapiens, miEAA, miRWalk GO mature

microRNAs (19):
- hsa-let-7b-5p
- hsa-miR-122-5p
- hsa-miR-1226-3p
- hsa-miR-124-3p
- hsa-miR-1260b
- hsa-miR-1301-3p
- hsa-miR-149-5p
- hsa-miR-196b-5p
- hsa-miR-23b-3p
- hsa-miR-320a-3p
- hsa-miR-324-3p
- hsa-miR-324-5p
- hsa-miR-330-5p
- hsa-miR-378a-3p
- hsa-miR-423-3p
- hsa-miR-484
- hsa-miR-615-3p
- hsa-miR-92a-3p
- hsa-miR-92b-3p
